Organism: Homo sapiens
Source: Rat Genome Database disease ontology annotations
Evidence codes: EXP inferred from experiment; IAGP association of genotype and phenotype

Genes annotated directly (1):
- DPAGT1 (dolichyl-phosphate N-acetylglucosaminephosphotransferase 1): EXP from CTD; IAGP from ClinVar; IAGP from OMIM; 6 more

Disease: congenital disorder of glycosylation Ij
A congenital disorder of glycosylation I that is characterized by hypotonia, intractable seizures, developmental delay, microcephaly and severe fetal hypokinesia and has material basis in homozygous or compound heterozygous mutation in the DPAGT1 gene, which encodes UDP-GlcNAc:dolichyl-phosphate N-acetylglucosamine phosphotransferase, on chromosome 11q23.
Identifier: DOID:0080562
Synonyms: CDG1J; CDG Ij; CDGIj; congenital disorder of glycosylation 1j; congenital disorder of glycosylation type 1J; congenital disorder of glycosylation, type IJ
Parent terms: is a congenital disorder of glycosylation type I; is a autosomal recessive disease
